# FGFR4 (fibroblast growth factor receptor 4)

Organism: Homo sapiens
Source: KEA3, mentha library
Content: binding partners from mentha

Interacting proteins (38):
ANGPTL4 BLID CASC3 CDC50B CDK9 DIRAS3 EPSTI1 ERRFI1 FCGRT FGF1 FGF19 FGF2 FGF5 FGFR4 GLCE LRATD2 LRRIQ1 MRAP2 MTA3 NSD3 OSGIN1 PDLIM2 PKM PPP3CA PSMC3IP
PTPN11 PTPN12 PTPN6 PTPRR RASL10B RNF20 SCGB2A2 SCGB3A1 SLC39A5 THRSP TMX1 TNFRSF10A WIF1
